Organism: Homo sapiens
Source: Harmonizome dataset DisGeNET Gene-Disease Associations
Set type: disease
Association: gene-disease associations curated from genetic association studies
Measurement: genetic association by data aggregation from genome-wide association and other genetic association studies

Genes (345):
TP53, H4C12, TJP1, CYP1B1, NAT2, CASP8, TNFSF10, TIMP1, CAV3, BLM, PRL, ERCC2, CD33, CAT, CXCR4, TBC1D9, CYP2C9, TRIM13, RAD50, HSPA1L, CCR7, MSH2, MTR, PTEN, SH2D1A,
ERBB2, CTLA4, TNFRSF10A, RTEL1, AICDA, NCOR2, TP63, FAS, CLEC4D, H4C14, MEF2B, EPO, STAT3, RPS6, GPT, KHDRBS1, CD44, CEBPA, ADAM12, FCGR1A, CD55, MCAT, PLEKHG2, PDLIM7, CXCL12,
EIF4E, PARP1, LGALS7, GSTT1, CALM2, CD40LG, BAX, LGALS7B, GSTM3, GPANK1, NXT1, PTPN6, SLC16A1, LEP, SMUG1, SHMT1, AHR, CSF3, CASP3, IL10, NPEPPS, PROS1, ACE, IRF8, GSTM1,
MRPL28, IL2, BCL10, TRAF1, FCGR3A, NPAS2, CYBA, CD47, CXADR, BCL2L11, ALK, H4C9, TSPAN7, FOXO1, HDAC6, NPM1, CDK2, APRT, CYP2B6, NFKB1, FH, PCNA, UCP1, KLRK1, TNF,
INSR, CD59, KMT2A, SLCO1B1, CDKN2A, H2AX, SOCS3, HIC1, AKT1, RORB, TMED7-TICAM2, P2RX7, HMGB1, TIMP2, MYD88, DHX33, PDGFRA, HSPA4, FASLG, BCL2, HRAS, CD52, MS4A1, DCTN6, IL10RA,
BCR, CCND3, TP73, HOXC6, IL6, EIF4A2, CD274, CCND1, IGH, IRF4, ISL1, H4C13, TNFRSF13C, SERPINA6, RELN, NME1, MCTS1, PRRC2A, LTK, MDM2, CALM3, KLK3, SST, VDR, TMED7,
H4C16, TICAM2, IFI27, NBN, RRM1, CYP2E1, MAP2K1, CCND2, FCGR2A, MMP1, RBM45, CTNNB1, AURKA, TNFRSF14, XIAP, NR0B2, HSPH1, CDK6, CAMKMT, TNFSF13B, CD19, WLS, ZMYM2, H4C8, XRCC1,
KRIT1, H4C15, LIMD1, RAPH1, FCGR3B, CDKN2B, CRY2, RB1, ABCB1, MMP2, ARHGAP24, MOS, HSPD1, PAX5, ASPG, PTPRC, H4C3, BCL3, H4C11, IL2RA, PSMB9, IDO1, TMEM260, ICOS, HPGDS,
SERPINA5, HLA-G, GPR34, PLK1, ACSBG1, CARD11, TNFRSF10B, ATM, GZMB, TCL1A, PIM1, ISG20, MTHFR, NPR2, SMC4, FGFR4, CLOCK, IL13, TNFRSF1B, G6PD, TNIP1, PRKAR1A, TPX2, SEMG1, MMP9,
LOC105379528, MCL1, TGFB1, CD38, CD34, MRE11, H4C4, KMT2D, TCF3, KMT5A, ARR3, NCAM1, CD79B, PLAG1, SLCO6A1, NR1I3, PLEKHO1, KRT81, ABCC1, HDAC9, TLR9, SRC, LTA, PSAT1, DYRK2,
BACH2, ERVW-1, LMNA, CALM1, MFAP1, CCL21, CD28, CMA1, CASP10, FGF2, GBA1, EIF4G1, EZH2, PSMD9, H4C2, TNFAIP8, DNMT1, DDIT3, CSF3R, NAT1, LOC102723407, PER3, MDM4, RHOA, RMDN2,
TYMS, TAT, PTPN13, TNFAIP3, COMT, PON1, CDC6, CFC1, NPY, ZNRD2, VEGFA, CHEK2, TFRC, PIK3CD, PDGFRB, DERL2, ETS1, RAF1, NLRP2, KLRC4-KLRK1, BCL2L1, FGFR1, CASR, MTOR, PLXNA2,
H4C5, SPG7, MTAP, ANPEP, KRT20, GSTP1, H4C6, TYRO3, NLRP3, LEPR, TCL1B, MARCKSL1, VIPR1, CYP17A1, PML, RNASE3, BCL6, TSPO, SUB1, SERPING1, HOXC5, BRAF, DCC, CXCL16, LAIR1,
LOC102724971, CXCR5, MSH6, PEBP1, H4C1, SMARCAL1, BTK, ORC4, CD22, TNFRSF8, GSTK1, C6orf47, MYCN, IL4, B2M, MYC, CD37, ANG, RORA, CD40

Gene list: Childhood Non-Hodgkin Lymphoma
Link: https://www.disgenet.org/browser/0/1/0/C0220612
